Organism: Homo sapiens
Source: Enrichr library Rare Diseases AutoRIF Gene Lists
Set type: genes associated with a disease
Resource: https://amp.pharm.mssm.edu/geneshot/

Genes (49):
- CD68 (CD68 molecule)
- ULK2 (unc-51 like autophagy activating kinase 2)
- AGA (aspartylglucosaminidase)
- CCR5 (C-C motif chemokine receptor 5)
- MDH2 (malate dehydrogenase 2)
- CCR2 (C-C motif chemokine receptor 2)
- SLC30A3 (solute carrier family 30 member 3)
- GID4 (GID complex subunit 4 homolog)
- SP1 (Sp1 transcription factor)
- STAT3 (signal transducer and activator of transcription 3)
- G6PD (glucose-6-phosphate dehydrogenase)
- FBP1 (fructose-bisphosphatase 1)
- HMGCR (3-hydroxy-3-methylglutaryl-CoA reductase)
- PCK2 (phosphoenolpyruvate carboxykinase 2, mitochondrial)
- KY (kyphoscoliosis peptidase)
- F2 (coagulation factor II, thrombin)
- G6PC1 (glucose-6-phosphatase catalytic subunit 1)
- SIRT1 (sirtuin 1)
- PGC (progastricsin)
- PRKN (parkin RBR E3 ubiquitin protein ligase)
- RHO (rhodopsin)
- ENO1 (enolase 1)
- APOE (apolipoprotein E)
- FASN (fatty acid synthase)
- PCK1 (phosphoenolpyruvate carboxykinase 1)
- BOLL (boule RNA binding protein)
- TLR4 (toll like receptor 4)
- FBP2 (fructose-bisphosphatase 2)
- ALDOB (aldolase, fructose-bisphosphate B)
- MRRF (mitochondrial ribosome recycling factor)
- SRI (sorcin)
- ULK1 (unc-51 like autophagy activating kinase 1)
- HK2 (hexokinase 2)
- PTPN1 (protein tyrosine phosphatase non-receptor type 1)
- VDR (vitamin D receptor)
- ASL (argininosuccinate lyase)
- LAT (linker for activation of T cells)
- NOTCH1 (notch receptor 1)
- PTS (6-pyruvoyltetrahydropterin synthase)
- FAS (Fas cell surface death receptor)
- DAP (death associated protein)
- EGF (epidermal growth factor)
- LDLR (low density lipoprotein receptor)
- SLC2A5 (solute carrier family 2 member 5)
- TF (transferrin)
- HK1 (hexokinase 1)
- FUBP1 (far upstream element binding protein 1)
- GAPDH (glyceraldehyde-3-phosphate dehydrogenase)
- MIP (major intrinsic protein of lens fiber)

Set: Fructose-1 6-bisphosphatase deficiency
